Splat_362, allen brain
Homo sapiens, Human Reference Atlas ASCT+B tables

Located in: brain
Organ: allen brain
References: Siletti, Kimberly et al. 2022. "Transcriptomic diversity of cell types across the adult human brain." bioRxiv. https://doi.org/10.1101/2022.10.12.511898; https://doi.org/10.1101/2022.10.12.511898

Gene markers (4):
- FSTL5 (follistatin like 5)
- LUZP2 (leucine zipper protein 2)
- PTPRK (protein tyrosine phosphatase receptor type K)
- PREX2 (phosphatidylinositol-3,4,5-trisphosphate dependent Rac exchange factor 2)
